Organism: Arabidopsis thaliana
Source: Gene Ontology annotations
Aspect: molecular function
Evidence codes: IBA biological aspect of ancestor; IDA direct assay; IEA electronic annotation

Genes annotated directly (5):
- G6PD1: enables, IDA PMID:15634201; IEA; IBA
- G6PD3: enables, IDA PMID:15634201; IEA; IBA
- G6PD6: enables, IDA PMID:15634201; IEA; IBA
- G6PD2: enables, IDA PMID:15634201; IEA; IBA
- G6PD5: enables, IDA PMID:15634201; IEA; IBA

Shown not to apply (1):
- G6PD4: enables, IDA PMID:15634201

GO term: glucose-6-phosphate dehydrogenase activity
Catalysis of the reaction: D-glucose 6-phosphate + NADP+ = D-glucono-1,5-lactone 6-phosphate + NADPH + H+.
Identifier: GO:0004345
Synonyms: 6-phosphoglucose dehydrogenase activity; D-glucose 6-phosphate dehydrogenase activity; G6PDH; glucose 6-phosphate dehydrogenase (NADP) activity; glucose-6-phosphate 1-dehydrogenase activity; NADP-dependent glucose 6-phosphate dehydrogenase activity
Parent terms: is a oxidoreductase activity, acting on the CH-OH group of donors, NAD or NADP as acceptor
